Organism: Homo sapiens
Source: DSigDB
Evidence: kinase inhibitor profiling, Roche panel

Targets (2):
- MAPK10 (mitogen-activated protein kinase 10): Ki 0.794328 nM
- MAPK9 (mitogen-activated protein kinase 9): Ki 3.98107 nM

Compound: Kinome_3016
